microRNA set: SCRIB
Species: Homo sapiens
Database: miEAA, NPInter mature

microRNAs (26):
- hsa-miR-129-2-3p
- hsa-miR-129-5p
- hsa-miR-1306-3p
- hsa-miR-133b
- hsa-miR-134-5p
- hsa-miR-139-3p
- hsa-miR-185-3p
- hsa-miR-186-3p
- hsa-miR-193b-3p
- hsa-miR-214-5p
- hsa-miR-299-3p
- hsa-miR-29a-5p
- hsa-miR-29b-2-5p
- hsa-miR-31-5p
- hsa-miR-3118
- hsa-miR-3184-3p
- hsa-miR-423-5p
- hsa-miR-4306
- hsa-miR-4644
- hsa-miR-489-3p
- hsa-miR-490-3p
- hsa-miR-506-3p
- hsa-miR-766-3p
- hsa-miR-874-3p
- hsa-miR-877-3p
- hsa-miR-93-3p
